Organism: Homo sapiens
Source: Harmonizome dataset TISSUES Experimental Tissue Protein Expression Evidence Scores
Set type: tissue
Association: protein-tissue associations by integrating evidence from experimental studies
Measurement: association by data aggregation

Genes (897):
DDX5, EEF1A1, TXNIP, VIM, SRSF2, HLA-B, FTL, UBC, CD74, IGHG1, APOL3, IGHV1-69, ACTB, ITGB2, P4HB, CD22, HLA-C, FCMR, LIPA, QARS, HSPA8, ADGRE5, HSP90AB1, HSPA1A, HBA2,
B2M, HBA1, EIF3L, PRF1, ENG, HBB, BGN, TMSB4X, CD8A, ALB, HBG1, C1S, HBG2, ATP5F1A, GRN, HLA-A, NONO, ITGB7, ARHGAP9, HSPA1B, RPS17, PTPN6, IGF2, OS9, TGFBI,
FTH1, RBMX, MAFB, FBLN5, CORO1A, MIR1244-1, CD37, HLA-E, CD36, RPS29, LITAF, APOL1, RPLP2, PKM, MAN2B1, SPARCL1, LCP1, SAT1, APOA2, DAZAP2, MT-ATP8, PPP2R1A, MS4A1, EEF1G, S100A9,
C5orf52, EHD1, NUCB1, NUCLEOLIN, HNRNPA2B1, RPS18, RPL13A, RPL4, EIF4A2, RPL9, RPL10, SNORD1C, TNFRSF1A, GDI1, FUS, LMNA, RPS2, DUSP6, IGLC1, ARHGDIB, RPS6, TPP1, HSP90B1, DBNL, RPL27,
MVP, GDI2, HBE1, TPT1, TUBA1B, XRCC6, SEPTIN7, NDRG2, RPL30, EIF6, SKAP2, PRKCSH, HNRNPDL, CAVIN1, SELL, WARS1, ITGAM, HP, TOMM20, NPM1, PPT1, RPS4X, CAV1, TRMT1, ATP6V1F,
PLEK, RBM17, TNFRSF13B, ACTG1, PDIA3, C6orf62, IER2, RAMAC, FILIP1L, CD99, RAB13, IFITM3, RAB1A, SRMS, SON, LILRA4, SELPLG, CD4, SARAF, DDX42, GCDH, SERP1, CHAMP1, SMAP2, MPEG1,
JUND, CD19, IFITM1, RPS15A, IDH1, ZNF207, FUCA1, ARHGEF1, DDX41, CD163, CD164, YES1, DNASE1L3, YARS1, CD6, SEPTIN2, FIP1L1, SEPTIN9, MAPRE1, ZEB2, FGL2, RPL41, CLU, MITD1, RPL35,
RPL34, RPL36, RPL39, RPL38, EIF4G1, EIF4G2, GMFG, SLC3A2, GAPDH, PNRC2, RPL32, STK4, TNFAIP2, H2BC10, H2BC5, MYD88, NDUFA8, NDUFA1, NDUFA7, TSC22D3, FCGRT, HERPUD1, RPL23A, TGFBR2, TPM3,
PLP2, HMGN2, PFDN5, TRIM44, NDUFV2, PLK2, KIF23, RPS3A, S100A6, EIF1, S100A8, IGHM, DNAJB11, TPM4, RAB2A, EVL, PARP14, POLR3GL, SERPINF1, C1QB, EHBP1L1, CD68, CD63, MDM2, THRAP3,
KPNB1, PSMC1, CCN2, NUP210L, RCSD1, HIF1A, LYVE1, WSB1, KTN1, RPLP0, RPLP1, CDC42, LUC7L3, LUC7L2, TM4SF1, CAPNS1, DPEP1, NCF1, SRP14, HYAL2, SCARB2, WTAP, MCM5, AIF1L, NME1,
LILRB5, PNISR, GYPC, MFAP1, YWHAZ, GIMAP7, GIMAP4, VAMP8, ALYREF, RBM3, RBM5, RBM6, SCAF8, SNAP23, CCT3, MSN, HEXIM1, MACF1, RPP38, CNN2, HLA-DPB1, SEC61B, RPL27A, SNX5, SNX2,
LBH, REL, VASP, CCN1, TAF15, RPS27A, CCND3, PRPF38B, PICALM, CST3, IQGAP1, COASY, LTB, C1QC, C1QA, BST2, GCA, RPN1, HSPA9, HSPA4, HSPA5, HSP90AA1, DSTN, THBS1, SERPINA1,
SERPING1, PALLD, SFPQ, RAI14, NFKBIA, C7, PPM1B, SAA1, SERBP1, GSTK1, CTNNBL1, PABPC3, PABPC1, XRN2, PPP1CB, SRP9, ARPC3, RESF1, TRIP12, ZNF121, DDX17, IL7R, STARD7, CDC50A, LAP3,
ARPC5, ARPC2, GSN, ZMAT2, MYH9, CXCL13, PEA15, SPCS1, ACTA2, SP110, DUSP1, ELOVL5, STMN1, NDUFB10, APLP2, PRRC2C, C1GALT1, ALDOA, GBP2, RPL10A, EIF4B, EIF4H, YPEL5, GPX3, TYROBP,
FKBP5, PIM1, IK, STX17, SRGN, RPS8, RPS9, VDAC1, RPS3, RPS5, RPS7, IFNGR1, KIF5B, SLC25A5, SLC25A6, RPSA, RPL29, RPL28, SF3B2, SF3B1, OR6F1, SLC2A3, ACSL1, ATG3, RPL22,
RPL23, RPL26, RPL24, PAPOLA, TAGLN2, EIF4A1, NARS1, RBBP7, ATP6AP1, RAB4B, U2AF1, IFITM2, EEF2, NDUFS5, RPL36A, FPR2, NAMPT, COX7C, GNAI2, PTPRC, GGT5, RPS19, RPS14, RPS15, RPS16,
RPS11, RPS12, RPS13, GNAI3, ZNF91, UCP2, ARHGDIA, LAPTM5, RNF10, SERPINH1, CFL1, LDHB, LDHA, ELF1, TRAP1, BTN3A1, PTMS, COL4A2, COX4I1, ATP6V0E1, ATP5MG, AKAP1, TMA7, PLVAP, CLNS1A,
SRSF4, SRSF5, NDRG1, TMEM14B, TMEM14C, CD2, PSME1, RPL19, RPL18, RPL13, RPL11, RPL17, RPL15, RPL14, ENY2, GGACT, HLA-DRA, RABEP1, PLEKHA7, GZMB, ATP5PB, LENG8, LSP1, TRIR, PCBP1,
PCBP2, FAU, A2M, RANBP1, MIF, ACP2, ACP1, CXCL12, CSDE1, AP2M1, CLEC3B, PARK7, RDX, SNX22, IRF8, IRF9, IRF7, MRFAP1, ARF1, CD48, ARGLU1, RPS26P6, POLR2A, PTP4A2, TMSB4XP8,
CYB561A3, CD79A, CD79B, ARHGAP4, FYB1, SMARCA5, RAB11A, COX6A1, COX6C, DAB1, NEDD8, ANP32A, ANP32CP, ANP32B, SERPINA3, CCL14, ISLR, SOD1, HCLS1, APBB1IP, LIMCH1, UBE2G2, TMBIM6, RPS28, RPS21,
RPS20, RPS23, RPS25, RPS24, RPS27, RPS26, SOD2, ZNF146, MS4A7, WBP2, DYNLL1, SSB, RELA, UBTF, XBP1, HLA-DQA2, GADD45B, GOLGB1, HNRNPL, MORF4, RTRAF, NSA2, LTA4H, SEC14L1, FOS,
RPL37A, CPVL, CAPZA2, PHF3, ZCCHC17, DENND1C, DDX24, C1QBP, RNASET2, PI4KAP2, CXCR1, DKC1, DHX15, NOP53, ECH1, EDF1, ITM2B, JAK1, RPL7, ITM2C, CXCR5, CXCR4, RB1, HDAC2, TUBB,
PLBD1, MT2A, DRC8, FLNA, S100A12, S100A10, S100A11, RACK1, RPL3, RPL5, RPL6, HNRNPC, HNRNPM, HNRNPK, TMED9, HNRNPU, CREG1, CDH11, PGK1, APOC1, SSR4, HNRNPD, HNRNPF, CD52, RPL8,
EEF1D, URI1, OAZ1, OAZ2, SERINC1, EWSR1, MTIF3, CD5L, CD53, ATP6V1E1, HNRNPR, NFYC, SERPINB1, BACC1, XRCC5, TIMP1, HLA-DMB, RSRC2, MGP, MPHOSPH8, LAMB1, CDC37, HLA-F, ACTN4, EZR,
CALU, CALR, EXOSC10, STOM, AIF1, LGMN, SNRPD2, SLA, TSPAN13, TRMT112, PLTP, EPB41L2, RPL18A, NPC2, PDK4, TAGLN, CHMP5, RPL36AL, PTPN18, CALM1, CALM2, VMP1, ITGA1, FCER1G, BTG1,
PSMB6, RPL17P9, PLA2G7, MCL1, ENO1, FUBP1, RPL12, EVI2B, SH3KBP1, PSMB2, PSMB4, FBL, ARCN1, FGB, PLD3, ROCK2, ROCK1, YWHAE, YWHAG, YWHAB, YWHAH, GDPD2, CNBP, NTN4, RPSA2,
PPIG, PPIB, FGA, FGG, RAN, ITGB1, IGSF6, RPS4Y1, SRSF11, CFDP1, LLPH, PPIA, TSPYL2, USP11, SYNGR2, UBA52, NCOA4, YBX3, YBX1, BLOC1S1, BLOC1S6, H1-3, IFI30, RGS2, CD247,
HNRNPA1, HSPD1, CTSL, PLAC8, LYN, LYZ, GLUL, CTSS, CTSZ, CTSG, CTSD, CTSC, CTSB, TLE5, PIK3IP1, RBFOX2, PRDX1, CCDC90B, DBI, CIRBP, SPARC, APOA1, PLS3, EEF1B2, ICAM1,
SNX17, IFI27, FCGR3A, ALDH1A1, WAC, IGHA1, MS4A6A, SET, EIF2S2, EIF2S3, HSPE1, RHOA, RHOC, FXYD5, ZFP36, DDAH2, HNRNPUL2, ANXA1, TBXAS1, DNAJB1, CHCHD2P9, EIF3F, EIF3E, EIF3B, EIF3A,
EIF3H, HMGB1, ANXA5, ANXA6, M6PR, HNRNPH2, HNRNPH3, HNRNPH1, RAB7A, CALD1, GNB1, IL32, PFN1, TRAF3IP3, RPL35A, HMGB2, TLN1, TMEM123, TAX1BP1, JCHAIN, LGALS1, LGALS3, LGALS8, LGALS9, UTRN,
DNAJA1, DNAJA2, VCP, BMP6, CAP1, MPO, ACTR2, ACTR3, C1R, GNAS, HLA-DRB5, HLA-DRB4, HLA-DRB1, LIMD2, IL6ST, CYRIA, VCL, RAC1, RAC2, RBM39, COTL1, FLOT2, CNDP2, RPL31, RPL37,
SNRNP70, CCDC80, RNASE1, RNASEK, GABARAP, MANF, MYL6, HLA-DPA1, CFLAR, FGR, UGCG, SPN, TCEAL4, TCEAL3, IKZF3, ATP5MC2, MYLK, C1orf35, TOMM7, HMOX1, ATP5F1B, ME2, ATP5PO, ATP5PD, ATP5ME,
ATP5PF, DEK, ACADVL, CCDC3, APOE, ATP5F1E, NHERF2, SLC40A1, TAF7, SLTM, CYBA, CYBB, SNHG12, SPATA33, CLK1, SMARCE1, GNG5, CMTM2, UBE2D3, CHMP2A, SAMHD1, CLIC1, APLNR, IGFBP7, IGFBP3,
APP, PNN, SWAP70, PSAP, ZC3H13, UBE2L3, BRD7, BRD2, AKIRIN2, SPTBN1, RAP1B, CSNK1A1, CCL21, H3-3A, H3-3B, H3-5, SCAF11, OGFRL1, SRRM2, PTTG1IP, PDCD4, CAPZB, CD81, EIF3D, EIF3C,
ASAH1, LAMP1, ATP6V0C, H3-4, OGA, MRFAP1L1, VCAM1, PIK3R1, ARL6IP4, LONP1, GSTP1, ARRB2, BTF3, PTPN2, UQCRH, TKT, HLA-DMA, BIN2, PRKAR1A, SPTLC1, UBB, MGAT1, ETS1, ALOX5AP, TBCA,
PTGDS, CANX, NAP1L1, MYL12A, MYL12B, TRIM22, TMSB10, PDGFRA, SKP1, IFI16, SEC11C, ETS2, NOP56, NAE1, PAFAH1B2, SF1, RAD21, CMPK1, TIMP2, TIMP3, ERP29, KARS1

Set: spleen
A highly vascular ductless organ that is located in the left abdominal region near the stomach or intestine of most vertebrates and is concerned with final destruction of red blood cells, filtration and storage of blood, and production of lymphocytes. (BRENDA Tissue and Enzyme Source Ontology, BTO_0001281)
